# GO0030126 copi vesicle coat

Organism: Mus musculus
Source: miEAA, miRWalk GO mature

microRNAs (9):
mmu-miR-149-5p, mmu-miR-122-5p, mmu-miR-34b-5p, mmu-miR-30e-5p, mmu-miR-541-5p, mmu-miR-15a-5p, mmu-miR-223-3p, mmu-miR-7b-5p, mmu-miR-190a-5p
